Organism: Mus musculus
Source: miEAA, miRTarBase mature

microRNAs (16):
- mmu-miR-1187
- mmu-miR-1198-5p
- mmu-miR-297a-5p
- mmu-miR-297b-5p
- mmu-miR-297c-5p
- mmu-miR-466a-5p
- mmu-miR-466d-5p
- mmu-miR-466e-5p
- mmu-miR-466i-5p
- mmu-miR-466k
- mmu-miR-466l-5p
- mmu-miR-466p-5p
- mmu-miR-511-3p
- mmu-miR-654-3p
- mmu-miR-7a-5p
- mmu-miR-7b-5p

microRNA set: Sike1
